Organism: Mus musculus
Source: PathWhiz, Enrichment Map gene sets
Note: members projected from human orthologs

Genes (21):
- Cyp51 (cytochrome P450, family 51)
- Hsd17b7 (hydroxysteroid (17-beta) dehydrogenase 7)
- Dhcr24 (24-dehydrocholesterol reductase)
- Mvd (mevalonate (diphospho) decarboxylase)
- Nsdhl (NAD(P) dependent steroid dehydrogenase-like)
- Fdps (farnesyl diphosphate synthetase)
- Ebp (EBP cholestenol delta-isomerase)
- Sqle (squalene epoxidase)
- Pmvk (phosphomevalonate kinase)
- Lss (lanosterol synthase)
- Tm7sf2 (transmembrane 7 superfamily member 2)
- Idi1 (isopentenyl-diphosphate delta isomerase)
- Soat1 (sterol O-acyltransferase 1)
- Sc5d (sterol-C5-desaturase)
- Hmgcr (3-hydroxy-3-methylglutaryl-Coenzyme A reductase)
- Ggps1 (geranylgeranyl diphosphate synthase 1)
- Msmo1 (methylsterol monoxygenase 1)
- Acat2 (acetyl-Coenzyme A acetyltransferase 2)
- Mvk (mevalonate kinase)
- Lipa (lipase A, lysosomal acid type)
- Fdft1 (farnesyl diphosphate farnesyl transferase 1)

Pathway: Pamidronate Action Pathway
Identifier: PW000273
